Organism: Drosophila melanogaster
Source: FlyBase phenotype annotations (phenotypic class, or the anatomical structure affected)

Genes whose perturbation gives this phenotype (5):
- ptc (patched): ptc<G20> PMID:8482414
- fu (fused): fu<1> PMID:8482414
- sc (scute): sc<L8> PMID:28305529
- hh (hedgehog): hh<bar3> PMID:8482414
- sgg (shaggy): sgg<M11> PMID:7768188

Phenotype: mesothoracic tarsal bristle longitudinal row 5
Longitudinal bracted bristle row of the adult tarsi of the mesothoracic leg. It is anterior to row 4, in a dorsal position.
Identifier: FBbt:00004401
Parent terms: is a mesothoracic tarsal bristle longitudinal row
